# mammary Paget's disease

Organism: Homo sapiens
Source: Rat Genome Database disease ontology annotations
Evidence codes: IAGP association of genotype and phenotype

A breast adenocarcinoma that has material basis in epidermal Paget cells, which are malignant glandular epithelial cells with abundant and clear cytoplasm, usually containing mucin, and pleomorphic and hyperchromatic nucleus.

Genes annotated directly (1):
- ERBB2 (erb-b2 receptor tyrosine kinase 2): IAGP PMID:16932067

Identifier: DOID:3443
Synonyms: mammary Paget disease; Paget's disease; Paget's Disease of Breast; Paget's Disease of the Breast; Paget's disease of the nipple; Paget's disease of the nipple and areola
Parent terms: is a ductal carcinoma in situ; is a breast adenocarcinoma; is a breast carcinoma in situ
